GO0046620 regulation of organ growth
Rattus norvegicus, miEAA, miRWalk GO mature

microRNAs (4):
- rno-miR-328a-3p
- rno-miR-31a-5p
- rno-miR-221-3p
- rno-miR-222-3p
